regulation of DNA recombination
Homo sapiens, Harmonizome dataset GO Biological Process Annotations 2023

Any process that modulates the frequency, rate or extent of DNA recombination, a DNA metabolic process in which a new genotype is formed by reassortment of genes resulting in gene combinations different from those that were present in the parents. (Gene Ontology, GO_0000018)

Link: http://amigo.geneontology.org/amigo/term/GO_0000018
Set type: biological process
Association: gene-biological process associations from curated gene annotations
Measurement: association by literature curation

Genes (45):
SETD2, SHLD2, TERF2IP, KPNA2, H1-7, MSH3, IL7R, KPNA1, IL4, H1-6, H1-4, SMARCAD1, SUPT6H, RAD51, RTEL1, PPP4C, H1-10, H1-8, H1-9P, ZNF365, RPA2, TEX15, H1-3, MSH6, MRE11,
H1-1, FIGNL1, ZRANB3, MSH2, RAD51AP1, SIRT6, H1-5, SPIDR, PPP4R2, BLM, KDM1A, ALYREF, IL10, H1-2, CHEK1, RAD50, H1-0, THOC1, ZCWPW1, USP51
